GO term: positive regulation of skeletal muscle acetylcholine-gated channel clustering
Species: Macaca mulatta
Database: Gene Ontology annotations
Description: Any process that activates or increases the frequency, rate or extent of skeletal muscle acetylcholine-gated channel clustering.
Identifier: GO:1904395
Synonyms: positive regulation of skeletal muscle AChR clustering; positive regulation of skeletal muscle nicotinic acetylcholine receptor clustering; up regulation of skeletal muscle acetylcholine-gated channel clustering; up regulation of skeletal muscle AChR clustering; up regulation of skeletal muscle nicotinic acetylcholine receptor clustering; up-regulation of skeletal muscle acetylcholine-gated channel clustering
Parent terms: is a positive regulation of receptor clustering; is a regulation of skeletal muscle acetylcholine-gated channel clustering
Regulates: positively regulates skeletal muscle acetylcholine-gated channel clustering
Aspect: biological process
Evidence codes: IEA electronic annotation

Genes annotated directly: involved in, IEA (4):
MUSK, MESD, LRP4, DAG1
